ZBTB3 (zinc finger and BTB domain containing 3)
Homo sapiens, ChEA3 tissue library, ovary

Content: genes co-expressed with the factor in samples of this tissue

Co-expressed genes (300):
ASB11, GAPDHP38, PGAM4, RP11-266I3.1, UBE2MP1, PTDSS1, RP4-575N6.2, ABHD1, ZNF577, SERINC4, KCTD11, GLRA3, EEF1A1P3, AC004893.10, KAT2A, GS1-44D20.1, DPH3P2, RPS27AP2, CTD-3035D6.1, MYCT1, OR52X1P, DOCK11P1, RP5-827C21.1, PDE4DIPP4, CTD-2521M24.4,
SLC35G4, NANOGNBP3, RPS8P3, RP1-95L4.2, ZNF807P, SEC14L5, RPS20P24, RP11-416N13.1, RP11-274J7.3, SPIN2A, RP11-506B6.7, SNX18P3, RPL13P4, DHX9P1, CTD-2540L5.9, POU6F1, GAB3, EEF1A1P22, FTH1P23, GTF3C2, RP11-490H24.5, RP11-293A21.2, FEM1AP4, NPIPA8, KRT18P31,
CTD-2014B16.2, PAIP1P1, CHST5, RP11-388M20.7, SLC4A5, FDPSP7, KARS1P3, NPIPA5, MTND2P12, ZNF326, RP11-390M11.1, OR4A48P, PABPC1L2B, MTND5P27, RNF122, SETP4, ATXN1, ADAM21P1, AC000374.1, KCNQ5, GPR101, RP11-211N8.3, RP11-369G6.2, TRIM63, RP11-486O13.3,
TUBGCP5, FKBP14, AZU1P1, RP11-52B19.10, MTND1P8, IGHV3-25, AC008746.5, CFAP144P2, KHDRBS3, RP11-325E14.5, TRAF6P1, RP11-46B11.2, CHEK1, RPL12P30, C1DP4, PRDX2P2, EEF1A1P15, PGAM1P12, DDX31, RPL7AP73, RP11-341G5.2, RP11-312J18.5, RPS10P20, RP11-456J20.1, AL356585.1,
AL356585.2, RP11-455G16.1, RP11-485M7.1, ZNF554, P2RX3, MTCO3P22, PGAM1P9, MAST1, PECR, SPDYE9, SUCLG2P2, SMG9, AC003002.6, NDUFAF4P1, OR7E111P, MTCO1P1, PRORSD1P, GEMIN8P4, SETD4, ACBD4, DDX11L9, PHB1P5, FANCE, BNIP3P37, RP11-578F21.3,
AL023806.1, AL365273.1, TTC29, IGLL3P, MUC6, BNIP3P27, RP13-582O9.6, MEIG1, RPAP1, GCNT1P1, CYP7B1, FOXI3, RP11-77K12.7, FBXO15, PTMAP4, HNRNPA1P53, RP11-757G14.3, NOL12, ZNF347, PLA2G2C, DNAJC22, PGAM1P10, RPF1, RPL23AP36, CARD8,
DUOX1, CH17-472G23.4, RP3-347M6.2, TBC1D32, ENPP7P12, RP11-1G11.2, TREH, GAPDHP46, MIOX, RP11-570L14.1, RABL2A, LAGE3P1, ZSCAN5A, SIRPD, CTD-2102P23.1, GFRA2, LL0XNC01-116E7.5, RP11-124D2.7, RALGAPA2, CKS1BP6, NPM1P26, KCNK17, HNRNPA1P14, ASMT, ANKRD13C,
CARM1LP, GAPDHP70, AC067945.3, RALGAPA1P1, CRLF2, GAPDHP47, RBM28, PODNL1, RP11-386M24.4, MED18, AC010240.2, GIN1, RP11-464D20.2, CAV3, AMD1P4, DCLRE1C, SDF2, RNF8, ZNF415P1, SEPTIN7P9, RP11-631M6.2, SUCLG2P4, BDP1, MTCO1P11, CBX1P2,
RP11-176H8.1, GS1-124K5.12, TPST1, RP11-113A11.1, ZNF141, CIRBP, MAP1LC3BP1, GNPDA2, RP11-229P13.27, DOK2, RP11-446E24.4, DEAF1, RGS13, NUDT7, TAL1, HSP90AB3P, DENND2D, MTMR14, FAM9A, RP11-655B23.1, TEX9, MTHFD2P1, METTL5, SIRT2, TM4SF20,
RPL5P4, RP11-409C19.2, CFAP46, MKRN5P, LGMN, PTCH2, AC092798.2, FTLP14, FAN1, MYL4, HRNR, RP11-1099M24.7, RPL5P13, SHC3, PNLIPP1, LRIG2, RPS6P25, ZNF705D, KBTBD12, TSLIG1, LL0XNC01-16G2.1, TRIM52, CRYGN, C6orf118, SLC52A3,
RPL7P41, AC110926.4, CDHR3, SPDYE11, XRRA1, RP11-474D14.2, RP11-603B24.1, EEF1A1P27, ZNF418, RP4-730K3.3, STEEP1, FABP5P11, CMKLR2, MTCO1P18, PDHX, AF011889.5, USP17L19, CLPX, ZNF286A, CROCC2, TMEM256-PLSCR3, RP11-686D22.7, HOGA1, C9orf78, PABPC1P1,
TLK1, RP11-390P2.2, CFAP73, MAP3K6, RP11-163E9.2, AHCYP7, PDE4A, CMKLR1, SH2D1B, CTD-2331H12.8, RP11-145E5.5, HOPX, ZNF683, KLF4P1, PMCHL1, RPUSD4, CTD-2248H3.1, CALML4, TBX19, ZNF674, KLHL35, SPATA21, FTH1P20, PGAM1P6, KAT8
